Relations of Homo sapiens EMC4 in curated interaction databases, through Pathway Commons

EMC4 interacts with ABCD1 (BioGRID) [PMID 27342126]; ACAD9 (BioGRID) [PMID 27342126]; ACADVL (BioGRID) [PMID 27342126]; ACTR3 (BioGRID) [PMID 27342126]; ADIPOQ (BioGRID) [PMID 33961781]; ALDOA (BioGRID) [PMID 27342126]; ANXA3 (BioGRID) [PMID 27342126]; APEX1 (BioGRID) [PMID 28986522]; ARPC2 (BioGRID) [PMID 27342126]; ASS1 (BioGRID) [PMID 27342126]; ATF2 (BIND) [PMID 15546613]; ATG2A (IntAct) [PMID 31412244]; ATL3 (BioGRID) [PMID 27342126]; ATP2A2 (BioGRID) [PMID 35271311]; ATP5F1B (BioGRID) [PMID 31536960]; ATP6V1A (BioGRID) [PMID 31536960]; BCKDHA (BioGRID) [PMID 31536960]; C12orf57 (BioGRID) [PMID 33961781]; C4BPA (BioGRID) [PMID 27342126]; CALML3 (BioGRID) [PMID 33961781]; CALR (BioGRID) [PMID 27342126]; CANX (IntAct/BioGRID) [PMID 29568061, 31536960, 35271311]; CCDC47 (BioGRID) [PMID 35271311]; CCT5 (BioGRID) [PMID 27342126]; CDC42 (BioGRID) [PMID 31871319].
EMC4 interacts with CFTR (IntAct) [PMID 36012204]; CHTOP (BioGRID) [PMID 33961781]; CLEC4E (BioGRID) [PMID 34709727]; CLPX (BioGRID) [PMID 27342126]; CMBL (BioGRID) [PMID 27342126]; COLGALT1 (BioGRID) [PMID 27342126]; COPB1 (BioGRID) [PMID 27342126]; COPB2 (BioGRID) [PMID 27342126]; COPG1 (BioGRID) [PMID 27342126]; COX4I1 (BioGRID) [PMID 27342126]; CPNE1 (BioGRID) [PMID 27342126]; CPNE3 (BioGRID) [PMID 27342126]; CPT1A (BioGRID) [PMID 31536960]; CREB1 (BIND) [PMID 15688015]; CRELD1 (BioGRID) [PMID 33961781]; CSGALNACT2 (IntAct/BioGRID) [PMID 28514442]; CTSH (BioGRID) [PMID 33961781]; CXCL6 (BioGRID) [PMID 33961781]; CYB5A (BioGRID) [PMID 35271311]; CYB5R1 (BioGRID) [PMID 27342126]; CYC1 (BioGRID) [PMID 31536960]; DDOST (BioGRID) [PMID 35271311]; DEFB106A (BioGRID) [PMID 33961781]; DEFB106B (BioGRID) [PMID 33961781]; DHX15 (BioGRID) [PMID 27342126].
EMC4 interacts with DLAT (BioGRID) [PMID 27342126]; DNAJC1 (BioGRID) [PMID 33957083]; DNAJC16 (BioGRID) [PMID 33957083]; DNAJC22 (BioGRID) [PMID 33957083]; DNAJC25 (BioGRID) [PMID 33957083]; E2F1 (BIND) [PMID 11799066, 11799067]; E2F4 (BIND) [PMID 11799066, 11799067, 15525513, 15782160]; EBNA1BP2 (BioGRID) [PMID 27342126]; EEF2 (BioGRID) [PMID 31536960]; EFTUD2 (BioGRID) [PMID 28515276]; EIF2S1 (BioGRID) [PMID 27342126]; EIF3E (BioGRID) [PMID 27342126]; EIF3L (BioGRID) [PMID 27342126]; EIF4A3 (BioGRID) [PMID 27342126]; EMC1 (IntAct/BioGRID) [PMID 22119785, 32439656, 33961781, 35271311]; EMC10 (IntAct/BioGRID) [PMID 32439656, 33961781, 35271311]; EMC2 (IntAct/BioGRID) [PMID 22119785, 26186194, 26496610, 27342126, 28514442, 31536960 and 3 more]; EMC3 (IntAct/BioGRID) [PMID 22119785, 28514442, 32439656, 33961781, 35271311]; EMC6 (IntAct/BioGRID) [PMID 32439656, 33961781]; EMC7 (IntAct/BioGRID) [PMID 22119785, 28514442, 32439656, 33961781, 35271311]; EMC8 (IntAct/BioGRID) [PMID 22119785, 31536960, 32439656, 33961781, 35271311]; EMC9 (IntAct/BioGRID) [PMID 28514442, 32439656, 33961781, 35271311]; ENO1 (BioGRID) [PMID 27342126]; EPRS1 (BioGRID) [PMID 27342126]; ERLIN1 (BioGRID) [PMID 27342126].
EMC4 interacts with ESR2 (BioGRID) [PMID 29509190]; FBXO2 (BioGRID) [PMID 33961781]; FKBP8 (BioGRID) [PMID 32877691]; G6PD (BioGRID) [PMID 27342126]; GALNT7 (BioGRID) [PMID 27342126]; GAPDH (BioGRID) [PMID 27342126]; GARS1 (BioGRID) [PMID 27342126]; GJB1 (BioGRID) [PMID 30737405]; GM2A (BioGRID) [PMID 33961781]; GNRH1 (IntAct/BioGRID) [PMID 28514442]; GPC3 (BioGRID) [PMID 33961781]; HACD3 (BioGRID) [PMID 31536960]; HK2 (BioGRID) [PMID 27342126]; HLA-A (BioGRID) [PMID 27342126]; HMOX2 (BioGRID) [PMID 31536960]; HNRNPF (BioGRID) [PMID 27342126]; HNRNPH1 (BioGRID) [PMID 27342126]; HSD17B10 (BioGRID) [PMID 27342126]; HSD17B3 (BioGRID) [PMID 33961781]; HSP90AB1 (BioGRID) [PMID 27342126]; IFNA21 (IntAct/BioGRID) [PMID 28514442]; IMPDH2 (BioGRID) [PMID 27342126]; INSR (IntAct/BioGRID) [PMID 35384245]; IVNS1ABP (BioGRID) [PMID 27342126]; JAK1 (BioGRID) [PMID 27342126].
EMC4 interacts with JUN (BIND) [PMID 15546613, 15688015]; JUND (BIND) [PMID 15688015]; KIF11 (BioGRID) [PMID 27342126]; KRT10 (BioGRID) [PMID 27342126]; KRT14 (BioGRID) [PMID 27342126]; KRT16 (BioGRID) [PMID 27342126]; KRT17 (BioGRID) [PMID 27342126]; KRT19 (BioGRID) [PMID 27342126]; KRT2 (BioGRID) [PMID 27342126]; KRT9 (BioGRID) [PMID 27342126]; LACRT (IntAct/BioGRID) [PMID 28514442]; LAMP1 (IntAct/BioGRID) [PMID 29568061]; LCN2 (BioGRID) [PMID 33961781]; LLCFC1 (BioGRID) [PMID 33961781]; LMAN2 (BioGRID) [PMID 27342126]; LMBR1L (BioGRID) [PMID 31073040]; LONP1 (BioGRID) [PMID 31536960]; LRPPRC (BioGRID) [PMID 31536960]; LRRC59 (BioGRID) [PMID 27342126, 31536960]; MAGED2 (BioGRID) [PMID 27342126]; MISP (BioGRID) [PMID 27342126]; MME (BioGRID) [PMID 27342126]; MMGT1 (IntAct/BioGRID) [PMID 22119785, 26496610, 27342126, 32439656, 33961781, 35271311]; MMP15 (BioGRID) [PMID 27342126]; MOV10 (BioGRID) [PMID 22658674].
EMC4 interacts with MSN (BioGRID) [PMID 27342126]; MTDH (BioGRID) [PMID 27342126]; MUCL1 (IntAct/BioGRID) [PMID 28514442, 33961781]; MVP (BioGRID) [PMID 27342126]; MYO1E (BioGRID) [PMID 27342126]; NAA15 (BioGRID) [PMID 27342126]; NAPA (BioGRID) [PMID 27342126]; NCLN (BioGRID) [PMID 35271311]; NDUFAF2 (BioGRID) [PMID 27342126]; NDUFS1 (BioGRID) [PMID 31536960]; NDUFS3 (BioGRID) [PMID 31536960]; NDUFS7 (BioGRID) [PMID 31536960]; NDUFS8 (BioGRID) [PMID 31536960]; NDUFV1 (BioGRID) [PMID 31536960]; NME2 (BioGRID) [PMID 27342126]; NNT (BioGRID) [PMID 31536960]; NT5C2 (BioGRID) [PMID 27342126]; NXF1 (BioGRID) [PMID 22658674]; OR1A2 (BioGRID) [PMID 33961781]; OR1E1 (BioGRID) [PMID 33961781]; OR2M7 (BioGRID) [PMID 33961781]; OSBPL8 (BioGRID) [PMID 35271311]; OTULINL (BioGRID) [PMID 31056421]; P4HA1 (BioGRID) [PMID 31536960]; PARP1 (BioGRID) [PMID 27342126].
EMC4 interacts with PCBP1 (BioGRID) [PMID 27342126]; PCNA (IntAct/BioGRID) [PMID 26030842, 27342126]; PCYOX1 (BioGRID) [PMID 27342126]; PDHA1 (BioGRID) [PMID 31536960]; PDHB (BioGRID) [PMID 31536960]; PGAM1 (BioGRID) [PMID 27342126]; PGK1 (BioGRID) [PMID 27342126]; PGRMC1 (BioGRID) [PMID 35271311]; PHB2 (BioGRID) [PMID 31536960]; PIGT (BioGRID) [PMID 27342126]; PKM (BioGRID) [PMID 27342126]; PLAC9 (BioGRID) [PMID 33961781]; PLEKHA4 (BioGRID) [PMID 31091453]; POLR2A (BIND) [PMID 15899964]; POR (BioGRID) [PMID 27342126, 31536960, 35271311]; PPIA (BioGRID) [PMID 27342126]; PPIB (BioGRID) [PMID 27342126]; PPP2R5A (BioGRID) [PMID 33961781]; PPP2R5B (BioGRID) [PMID 33961781]; PPP2R5D (BioGRID) [PMID 33961781]; PRDX1 (BioGRID) [PMID 27342126]; PRDX6 (BioGRID) [PMID 27342126]; PRMT5 (BioGRID) [PMID 27342126]; PRPF31 (BioGRID) [PMID 27342126]; PRPS1 (BioGRID) [PMID 27342126].
EMC4 interacts with PRPS2 (BioGRID) [PMID 27342126]; PRPSAP1 (BioGRID) [PMID 27342126]; PRPSAP2 (BioGRID) [PMID 27342126]; PSMC3 (BioGRID) [PMID 27342126]; PSMD10 (BioGRID) [PMID 33961781]; PSMD6 (BioGRID) [PMID 27342126]; PSME1 (BioGRID) [PMID 27342126]; PTPN1 (BioGRID) [PMID 27342126, 32877691]; PTPRO (BioGRID) [PMID 27342126]; RAB14 (BioGRID) [PMID 27342126]; RAB7A (BioGRID) [PMID 27342126, 34432599]; RBL2 (BIND) [PMID 15525513]; RCC2 (BioGRID) [PMID 27342126]; RHBDD1 (BioGRID) [PMID 36857408]; RHOA (BioGRID) [PMID 31871319]; RHOC (BioGRID) [PMID 31871319]; RHOD (BioGRID) [PMID 31871319]; RHOG (BioGRID) [PMID 31871319]; RMDN3 (BioGRID) [PMID 32877691]; RNF4 (BioGRID) [PMID 29180619]; RNPEP (BioGRID) [PMID 27342126]; RPA1 (BioGRID) [PMID 27342126]; RPL10 (BioGRID) [PMID 35271311]; RPL11 (BioGRID) [PMID 35271311]; RPL13A (BioGRID) [PMID 35271311].
EMC4 interacts with RPL22 (BioGRID) [PMID 35271311]; RPL23A (BioGRID) [PMID 27342126]; RPL24 (BioGRID) [PMID 35271311]; RPL27 (BioGRID) [PMID 27342126]; RPL28 (BioGRID) [PMID 35271311]; RPL30 (BioGRID) [PMID 35271311]; RPL31 (BioGRID) [PMID 35271311]; RPL32 (BioGRID) [PMID 35271311]; RPL7 (BioGRID) [PMID 27342126, 35271311]; RPL7A (BioGRID) [PMID 27342126]; RPL9 (BioGRID) [PMID 27342126]; RPL9P7 (BioGRID) [PMID 27342126]; RPL9P8 (BioGRID) [PMID 27342126]; RPLP0 (BioGRID) [PMID 35271311]; RPLP1 (BioGRID) [PMID 35271311]; RPLP2 (BioGRID) [PMID 27342126]; RPN2 (BioGRID) [PMID 27342126, 35271311]; RPS12 (BioGRID) [PMID 35271311]; RPS13 (BioGRID) [PMID 35271311]; RPS16 (BioGRID) [PMID 35271311]; RPS2 (BioGRID) [PMID 27342126]; RPS23 (BioGRID) [PMID 35271311]; RPS7 (BioGRID) [PMID 35271311]; RPS8 (BioGRID) [PMID 35271311]; RPS9 (BioGRID) [PMID 35271311].
EMC4 interacts with RRM1 (BioGRID) [PMID 27342126]; RTCB (BioGRID) [PMID 27342126]; S100A2 (BioGRID) [PMID 33961781]; S100A7 (BioGRID) [PMID 33961781]; S100A7A (BioGRID) [PMID 33961781]; SAA1 (BioGRID) [PMID 33961781]; SCCPDH (BioGRID) [PMID 31536960]; SCFD1 (BioGRID) [PMID 27342126]; SCGB1D1 (IntAct/BioGRID) [PMID 28514442]; SCGB2A1 (BioGRID) [PMID 33961781]; SCN4A (BioGRID) [PMID 33961781]; SCYL2 (BioGRID) [PMID 27342126]; SEC13 (BioGRID) [PMID 27342126]; SEC22B (BioGRID) [PMID 27342126]; SEC23A (BioGRID) [PMID 27342126]; SEC63 (BioGRID) [PMID 27342126, 33957083]; SERPINA3 (BioGRID) [PMID 33961781]; SERPINB3 (BioGRID) [PMID 33961781]; SERPINB4 (BioGRID) [PMID 33961781]; SERPINB6 (BioGRID) [PMID 27342126]; SLC18A1 (IntAct/BioGRID) [PMID 28514442, 33961781]; SLC25A13 (BioGRID) [PMID 31536960]; SLC25A4 (BioGRID) [PMID 27342126]; SLC25A46 (BioGRID) [PMID 32877691]; SLC25A6 (BioGRID) [PMID 27342126].
EMC4 interacts with SLC28A2 (BioGRID) [PMID 33961781]; SLC2A9 (IntAct) [PMID 31695625]; SND1 (BioGRID) [PMID 27342126]; SPCS1 (BioGRID) [PMID 33961781]; ST7 (BioGRID) [PMID 29395067]; STIP1 (BioGRID) [PMID 27342126]; STK38 (BioGRID) [PMID 27342126]; STXBP3 (BioGRID) [PMID 27342126]; TAC3 (BioGRID) [PMID 33961781]; TAF1 (BIND) [PMID 15899964, 15988478]; TAFA2 (BioGRID) [PMID 33961781]; TCP1 (BioGRID) [PMID 27342126]; TCTN2 (IntAct/BioGRID) [PMID 26638075]; TCTN3 (IntAct/BioGRID) [PMID 26638075]; TGOLN2 (BioGRID) [PMID 35696571]; TMEM43 (BioGRID) [PMID 27342126]; TMOD3 (BioGRID) [PMID 27342126]; TMPO (BioGRID) [PMID 27342126]; TMPRSS11B (BioGRID) [PMID 34709727]; TOR1AIP2 (BioGRID) [PMID 27342126]; TPP1 (BioGRID) [PMID 31536960]; TRDN (IntAct/BioGRID) [PMID 28514442, 33961781]; TRIM21 (BioGRID) [PMID 27342126]; TRIM3 (BioGRID) [PMID 33961781]; TRMT10C (BioGRID) [PMID 27342126].
EMC4 interacts with TXNL4B (BioGRID) [PMID 33961781]; UBA1 (BioGRID) [PMID 27342126]; UQCRC1 (BioGRID) [PMID 31536960]; UQCRC2 (BioGRID) [PMID 31536960]; UQCRH (BioGRID) [PMID 31536960]; VPS35 (BioGRID) [PMID 27342126]; WFDC2 (IntAct/BioGRID) [PMID 28514442]; XRCC6 (BioGRID) [PMID 27342126]; YWHAE (BioGRID) [PMID 27342126]; ZMPSTE24 (BioGRID) [PMID 27342126].
EMC4 is in a complex with EMC1 (IntAct) [PMID 14681455, 29242231, 32439656, 32459176]; EMC10 (IntAct) [PMID 14681455, 29242231, 32439656, 32459176]; EMC2 (IntAct) [PMID 14681455, 29242231, 32439656, 32459176]; EMC3 (IntAct) [PMID 14681455, 29242231, 32439656, 32459176]; EMC6 (IntAct) [PMID 14681455, 29242231, 32439656, 32459176]; EMC7 (IntAct) [PMID 14681455, 29242231, 32439656, 32459176]; EMC8 (IntAct) [PMID 14681455, 29242231, 32439656, 32459176]; EMC9 (IntAct) [PMID 14681455, 29242231, 32439656, 32459176]; MMGT1 (IntAct) [PMID 14681455, 29242231, 32439656, 32459176].